Organism: Homo sapiens
Source: miEAA, NPInter precursor

microRNAs (2):
- hsa-mir-196a-2
- hsa-mir-98

microRNA set: SMPD4
